Mitochondrial small ribosomal subunit
Homo sapiens, Enrichr library Jensen COMPARTMENTS

Set type: proteins located in a subcellular compartment
Resource: http://compartments.jensenlab.org/

Genes (24):
DAP3, KGD4, MRPL42, MRPS11, MRPS12, MRPS14, MRPS15, MRPS16, MRPS17, MRPS18A, MRPS18B, MRPS18C, MRPS2, MRPS21, MRPS22, MRPS24, MRPS26, MRPS28, MRPS31, MRPS33, MRPS35, MRPS5, MRPS6, MRPS7
